# GOBP_TOLL_LIKE_RECEPTOR_8_SIGNALING_PATHWAY

Organism: Mus musculus
Source: MSigDB 2026.2.Mm, GO biological process

toll-like receptor 8 signaling pathway

Members (6):
Ddx3x Tasl Tlr7 Tlr8 Slc15a4 Myd88

Exact source: GO:0034158
